Disease: cone-rod dystrophy 3
Species: Homo sapiens
Database: GenCC gene-disease validity submissions
Identifier: MONDO:0011395

Genes (1):
- ABCA4 (ATP binding cassette subfamily A member 4): definitive (autosomal recessive, Ambry Genetics); strong (autosomal recessive, Labcorp Genetics (formerly Invitae)) PMID:10958761 PMID:12796258; definitive (autosomal recessive, G2P) PMID:9054934 PMID:9070931
